Phenotype: epicuticle
Species: Drosophila melanogaster
Database: FlyBase phenotype annotations (phenotypic class, or the anatomical structure affected)
Description: Amorphous layer between the cuticulin layer and the procuticle which consists largely of protein and is generally free of chitin.
Identifier: FBbt:00004972
Parent terms: is a cuticle layer

Genes whose perturbation gives this phenotype (11):
- kkv (krotzkopf verkehrt): kkv<IB22> PMID:15747378
- shd (shade): shd<3> PMID:22458773
- knk (knickkopf): knk<3-7H> PMID:22458773; knk<1> PMID:16339194
- Sec24CD (Secretory 24CD): Sec24CD<IP> PMID:20520821
- rtv (retroactive): rtv<11> PMID:15844167
- grh (grainy head): grh<IM> PMID:22458773
- Sec61beta (Sec61 beta subunit): Sec61β<14448> (embryonic stage) PMID:10564656
- ftz-f1 (ftz transcription factor 1): ftz-f1<hs.PM> (heat sensitive) PMID:11060234
- Taldo (Transaldolase): tal<pri-1> (embryonic stage) PMID:38335295
- Sec23 (Secretory 23): Sec23<9G> PMID:20520821
- mmy (mummy): mmy<LM42> PMID:16287975; mmy<LM1> PMID:16287975; mmy<IK63> PMID:16368930; 1 more
